Organism: Homo sapiens
Source: DSigDB
Evidence: PubChem bioassay activity

Targets (17):
- NFE2L2 (NFE2 like bZIP transcription factor 2): Ratio Potency (uM) 5.1078 uM; Potency 5.6538 uM; Ratio Potency (uM) 5.65385 uM; Potency 5.9553 uM
- EPAS1 (endothelial PAS domain protein 1)
- CRHR2 (corticotropin releasing hormone receptor 2)
- ABCB1 (ATP binding cassette subfamily B member 1)
- MTOR (mechanistic target of rapamycin kinase): Potency 10.3992 uM
- MYC (MYC proto-oncogene, bHLH transcription factor)
- MDM4 (MDM4 regulator of p53)
- MDM2 (MDM2 proto-oncogene)
- NFKB1 (nuclear factor kappa B subunit 1)
- IL1B (interleukin 1 beta)
- CYP19A1 (cytochrome P450 family 19 subfamily A member 1): Potency 11.2809 uM
- GMNN (geminin DNA replication inhibitor): Potency 7.9433 uM
- CRHBP (corticotropin releasing hormone binding protein)
- ATXN2 (ataxin 2): Potency 8.9125 uM
- TDP1 (tyrosyl-DNA phosphodiesterase 1): Potency 1.282 uM; Potency 2.8184 uM; Potency 4.4668 uM; Potency 2.9093 uM
- STK33 (serine/threonine kinase 33)
- PAX8 (paired box 8)

Compound: cyclosporin A
